GO term: intracellular mRNA localization
Species: Caenorhabditis elegans
Database: Gene Ontology annotations
Description: Any process in which mRNA is transported to, or maintained in, a specific location within the cell.
Identifier: GO:0008298
Synonyms: establishment and maintenance of intracellular RNA localization; intracellular mRNA localisation; mRNA localization, intracellular
Parent terms: is a RNA localization
Aspect: biological process
Evidence codes: IBA biological aspect of ancestor

Genes annotated directly (2):
- stau-1 (DRBM domain-containing protein): involved in, IBA
- F18H3.4 (Lebercilin domain-containing protein): involved in, IBA
